Gene list: PMC6581026-Table 1.XLSX-S6G-Table S6G Previously Reported GWAS Hits Up To 100Kb From Identified Placental eGenes
Species: Homo sapiens
Database: Enrichr library Rummagene signatures
Study: PMC6581026
Set type: gene sets mined from supplementary tables of open-access papers
Resource: https://rummagene.com/

Labelled up (52):
- ABHD11 (abhydrolase domain containing 11)
- ADAM17 (ADAM metallopeptidase domain 17)
- ALPG (alkaline phosphatase, germ cell)
- ALPI (alkaline phosphatase, intestinal)
- ALPP (alkaline phosphatase, placental)
- AQP11 (aquaporin 11)
- ATG10 (autophagy related 10)
- ATP1A4 (ATPase Na+/K+ transporting subunit alpha 4)
- ATP8A1 (ATPase phospholipid transporting 8A1)
- CBLB (Cbl proto-oncogene B)
- CEP128 (centrosomal protein 128)
- CEP72 (centrosomal protein 72)
- CNIH4 (cornichon family member 4)
- CYREN (cell cycle regulator of NHEJ)
- DCTN5 (dynactin subunit 5)
- DDX11 (DEAD/H-box helicase 11)
- DDX11L8 (DEAD/H-box helicase 11 like 8 (pseudogene))
- DDX12P (DEAD/H-box helicase 12, pseudogene)
- DNAJC15 (DnaJ heat shock protein family (Hsp40) member C15)
- EPB41L5 (erythrocyte membrane protein band 4.1 like 5)
- GLS (glutaminase)
- HEATR4 (HEAT repeat containing 4)
- IL36RN (interleukin 36 receptor antagonist)
- IP6K3 (inositol hexakisphosphate kinase 3)
- LYPD5 (LY6/PLAUR domain containing 5)
- MEAK7 (MTOR associated protein MEAK7)
- NEO1 (neogenin 1)
- NMRK1 (nicotinamide riboside kinase 1)
- PEX6 (peroxisomal biogenesis factor 6)
- PLEKHG1 (pleckstrin homology and RhoGEF domain containing G1)
- PPIE (peptidylprolyl isomerase E)
- PRRG4 (proline rich and Gla domain 4)
- PSMD5 (proteasome 26S subunit, non-ATPase 5)
- RAD52 (RAD52 DNA repair protein)
- RBPJ (recombination signal binding protein for immunoglobulin kappa J region)
- RFC3 (replication factor C subunit 3)
- RPL9 (ribosomal protein L9)
- SIRAL2 (SIR2 antiphage like 2)
- SLC25A43 (solute carrier family 25 member 43)
- SLC27A6 (solute carrier family 27 member 6)
- SLFN5 (schlafen family member 5)
- SNX25 (sorting nexin 25)
- SPSB2 (splA/ryanodine receptor domain and SOCS box containing 2)
- TCIM (transcriptional and immune response regulator)
- THNSL2 (threonine synthase like 2)
- THUMPD2 (THUMP domain 2 tRNA and snRNA guanosine methyltransferase)
- TMC4 (transmembrane channel like 4)
- TPRN (taperin)
- TRIM66 (tripartite motif containing 66)
- TSGA10 (testis specific 10)
- TTLL4 (tubulin tyrosine ligase like 4)
- WDR91 (WD repeat domain 91)
